# MP:0006036 abnormal mitochondrial physiology

Organism: Mus musculus
Source: Enrichr library MGI Mammalian Phenotype 2017
Set type: genes associated with a phenotype

Genes (53):
Abcb10, Abcb6, Abcg2, Bcs1l, Bid, Cacna1s, Cd47, Cdk5rap1, Cert1, Gpx1, Gpx4, Hprt1, Hspb2, Lancl1, Letm1, Med30, Mfn1, Mfn2, mt-Nd6, Mtm1, Noa1, Opa3, Otc, Pdx1, Pex13,
Pink1, Pitrm1, Pnp, Pnpt1, Polg, Ppargc1b, Ppif, Prdx3, Prkn, Ryr1, Sacs, Slc25a19, Slc25a23, Snph, Sod1, Sod2, Sqstm1, Sucla2, Surf1, Taf7l, Thbs1, THUMPD3-AS1, TP63, Trp53inp1, Ucp1,
Ucp2, Ucp3, Zfp106
